derive
Homo sapiens, Harmonizome dataset GeneRIF Biological Term Annotations

Set type: biological term
Association: gene-biological term associations from literature-supported statements describing functions of genes
Measurement: association by literature curation

Genes (34):
CST3 SOX1 SP3 CALCA ALMS1 IGH IL10 S100A4 ERCC1 PTGIS MAPT MTHFR FXN PTGS1 PTGS2 NEUROD1 APOA5 FCRL4 STAT3 CDKN2A RET NPM1 MIR196A2 PGR KIR2DL2
C9orf72 CD40LG MTOR KIR2DL3 CDK6 KRAS KIR2DS2 MIR146A SYT14P1
